Gene list: intermediate cell mass of mesoderm
Species: Danio rerio
Database: FishEnrichr library Phenotype GeneRIF Predicted zscore
Set type: genes predicted for the term from their co-expression with genes already linked to it

Genes (63):
flii, gspt1l, slc43a1a, npsn, ror2, runx2a, il6st, mvp, mef2aa, rab8a, dusp6, piezo1, nucleolin, fam53b, snx5, dock5, pitpnaa, erg, erbb2, vclb, tpcn2, heatr1, tnpo2a, akap12b, ccdc80,
mmp25b, myb, nanog, cnp, sall4, pkd2, blvrb, mych, pwp2h, cdc6, llgl2, plxnb2a.1, ltbp3, gna13b, ncapd2, cdh1, ahr2, mpx, cdc25b, uhrf1, cap1, ctsk, ak2, ctnna1, cebp1,
lpp, trpv4, spi1b, itga5, arf1, rock2a, dock1, cdt1, ctnnb2, pak4, myo1cb, msna, itpr3
